# Nrip1 (nuclear receptor interacting protein 1)

Organism: Mus musculus
Source: TFLink, small- and large-scale evidence

Targets (3):
- Cidea (cell death-inducing DNA fragmentation factor, alpha subunit-like effector A)
- Pou5f1 (POU domain, class 5, transcription factor 1)
- Ucp1 (uncoupling protein 1 (mitochondrial, proton carrier))
